# salivary gland morphogenesis

Organism: Macaca mulatta
Source: Gene Ontology annotations
Aspect: biological process
Evidence codes: IEA electronic annotation; ISS sequence or structural similarity

The process in which the anatomical structures of the salivary gland are generated and organized.

Genes annotated directly (3):
- TGFB1 (transforming growth factor beta 1): involved in, IEA; ISS
- TGFB2 (transforming growth factor beta 2): involved in, IEA; ISS
- TGFB3 (transforming growth factor beta 3): involved in, IEA; ISS

Further genes annotated to more specific terms (1):
NKX3-1

Identifier: GO:0007435
Parent terms: is a gland morphogenesis; part of salivary gland development
Child terms with annotated genes: epithelial cell proliferation involved in salivary gland morphogenesis (1)
